Organism: Sus scrofa
Source: Gene Ontology annotations
Aspect: biological process
Evidence codes: IBA biological aspect of ancestor; IEA electronic annotation

Genes annotated directly (1):
- MFN2 (mitofusin 2): involved in, IBA

Genes annotated directly: involved in, IEA (4):
- MUL1 (mitochondrial E3 ubiquitin protein ligase 1)
- BRAT1 (BRCA1 associated ATM activator 1)
- LRRK2 (leucine rich repeat kinase 2)
- HDAC6 (histone deacetylase 6)

Further genes annotated to more specific terms (25):
ACTR10, ARMC1, ARMCX2, ARMCX3, EPCIP, FGD4, HAP1, HIF1A, HSBP1, KIF5B, KIF5C, KIFBP, KIFC2, LOC100520992, MARK1, MSTO1, MTM1, MYO19, NEFL, PKD1, RHOT1, RHOT2, SPAST, SYBU, TRAK2

GO term: mitochondrion localization
Any process in which a mitochondrion or mitochondria are transported to, and/or maintained in, a specific location within the cell.
Identifier: GO:0051646
Synonyms: establishment and maintenance of mitochondria localization; establishment and maintenance of mitochondrion localization; localization of mitochondria; localization of mitochondrion; mitochondria localization; mitochondrial localization
Parent terms: is a organelle localization
Child terms with annotated genes: mitochondrion distribution (9); establishment of mitochondrion localization (20)
